NKX2-8 (NK2 homeobox 8)
Homo sapiens, ChEA3 tissue library, heart

Content: genes co-expressed with the factor in samples of this tissue

Co-expressed genes (300):
KRT8P8, AMBN, CFC1B, HNRNPA1P20, HMGN2P17, CNTNAP4, KRT8P31, ERHP1, RP11-570P14.1, HNRNPUP1, KRT8P45, MRPL50P2, RP11-771F20.1, CABS1, KRTAP21-1, KRT8P22, ENPP7P11, HNRNPA1P65, BCRP7, RP11-1012A1.7, RP11-110J1.2, HMGN2P3, KRT18P65, CYP26C1, IHH,
RPL12P38, RPS4XP22, HNRNPA1P41, NPY, GGTLC3, SNRPFP1, KRT18P26, RAD21L1, ART5, RIPPLY3, HMGB1P12, KRT17P2, KRT8P35, KRT18P16, GGTLC5P, KRT18P28, AC009302.2, RP11-137J7.3, LRRC63, GABRG1, KRT18P8, RPL7AP8, GGT2P, RP11-462L8.2, KRT17P1,
COL9A2, RBBP4P3, DMBX1, RP1-128O3.6, CHRNA3, HNRNPLP1, RP11-112N23.1, CCDC183, COL4A6, SPINK4, HNRNPA1P39, HMGN2P31, DPP3P1, LSM3P3, PASK, CTB-162E12.1, RP11-353H3.1, NPM1P47, GSX2, TMEM185A, RP11-599J14.2, CFC1, RPL12P19, RPL4P2, OR7E122P,
MAGEB3, HHEX, RP11-1035H13.3, HNRNPA1P61, AC108039.3, RP11-166B14.1, RPSAP44, AP000620.1, APELA, TUBB4AP1, KRT8P49, ABCB11, COX7A2P2, HNRNPA1P8, AC005017.2, YTHDF2P1, RP1-278E11.3, KRT18P39, RPL21P17, RP11-383G10.3, CTC-554D6.1, IGSF21, RPL23AP59, RPL7P20, CTD-2515C13.1,
SERTM2, CHRNB4, KRT18P22, ARID3C, RP11-307P22.1, RP11-543P15.1, RPL5P26, RP11-420H19.3, RP11-259P15.1, RP11-796G6.1, RP11-254G11.1, CXCR4, RPL9P28, CTD-2287O16.1, RP11-382N13.3, CTD-2033A16.2, PAX1, LL0XNC01-131B10.2, RPL15P1, RP11-522B15.1, IGLON5, CTD-2213F21.1, STIP1P3, H3P16, PRB3,
CTB-70D19.1, FGF8, RP3-403A15.1, RPL7AP31, AC024162.2, RP1-140J1.4, RP11-397E7.1, RPL5P35, KRT8P7, TUBB, HNRNPA1P60, SYNGR4, RP11-247I13.3, PEG10, SALL1, KIF12, HNRNPA1P46, RP11-244F12.1, KRT8P20, RP11-355O1.7, RBBP4P5, TMEM31, UQCRBP1, H3P44, UBE2SP1,
PTMAP8, RP1-273G13.1, GOLGA6B, RPSAP1, RP11-651P23.4, FBN3, RP13-824C8.2, KRT8P43, TTLL6, SELENOV, ANP32AP1, PPIAP2, HNRNPA1P11, AC008132.14, GGT3P, AC009133.23, CELF3, RP11-641D5.1, RP11-524O24.2, RP11-113A11.1, E2F6P1, RP11-69M1.3, TAC3, SPATA8, AC104843.3,
RP11-428J1.2, RP11-390K5.1, CBLN2, HNRNPA1L3, CDCA7, GFRA2, RP11-190G13.4, XRCC6P4, OCSTAMP, RTL5, RP11-322E11.1, RP4-738P11.3, RBBP8NL, LRRC4, SSBP3, RIPPLY1, CCKBR, NPM1P42, SUMO2P6, RP11-296O14.1, NINL, INAVA, GGT8P, AC024937.4, KRT18P3,
ERVV-2, HNRNPA1P52, TMSB15A, RPL7P50, RP11-100G15.7, BTN1A1, GAD1, RPL9P31, RPL5P25, KRT8, NR5A1, RUBCNL, CNN2P4, RPL31P28, RPS17P5, MACROH2A2, SPOCK3, WNT5A, AC008427.2, AZU1, BPIFA1, FOXA1, PRR36, PRDX2P2, RPS4XP8,
CFAP65, ADAM28, KRT18P9, ENSAP2, NCAPD2P1, KRT8P32, RPS2P6, RP11-553N16.1, RP11-760D2.10, AB019441.29, AC008155.1, RPL23AP48, KRT8P36, KRT8P38, HAPLN4, VAX1, CCDC177, CTD-3074O7.11, TDRD15, HNRNPA1P28, SYNDIG1L, RP11-681N23.1, P2RX2, HSPD1P2, RANP1,
RPL5P20, RP11-324J13.1, KRT18P29, FGF10, RP11-290L1.6, OVOL2, UGT3A2, HMGB1P10, RP6-159A1.2, CTD-2550O8.7, RP5-1097F14.1, EFS, KRT18P37, EMID1, RAB19, RPSAP12, RP11-317N8.4, RPL31P49, AD000091.3, NXF2B, PDE1B, SNRPEP3, EPHB2, AC009014.3, HNRNPA1,
PRRX2, RP11-718B12.1, EIF5AP4, YWHAZP4, TEKT2, CD24, KIFC1, SALL1P1, RP11-393N4.2, CGN, PPIAP26, CBX1P1, SBK1, RP5-837I24.1, TFAMP1, IGSF3, ATF4P3, HSPE1P3, RPS27P14, RP11-82H13.2, AC006483.5, NSMCE3, HMGN2P18, HSFX1, GNG13
